Organism: Saccharomyces cerevisiae S288C
Source: Gene Ontology annotations
Aspect: molecular function
Evidence codes: IBA biological aspect of ancestor; IDA direct assay; IEA electronic annotation; RCA reviewed computational analysis

Genes annotated directly (1):
- ARG3: enables, IDA PMID:7029528; IEA; IBA; RCA (part of L-arginine biosynthetic process; occurs in cytosol; has input L-ornithinium(1+); has input carbamoyl phosphate(2-); has output hydron); 1 more

GO term: ornithine carbamoyltransferase activity
Catalysis of the reaction: carbamoyl phosphate + L-ornithine = phosphate + L-citrulline.
Identifier: GO:0004585
Parent terms: is a carboxyl- or carbamoyltransferase activity
